PCGF2 (polycomb group ring finger 2)
Homo sapiens, ChEA3 tissue library, innate immunity

Content: genes co-expressed with the factor in samples of this tissue

Co-expressed genes (300):
POU3F3, MEX3A, SYT11, FGF11, CRMP1, RAB6B, DPYSL4, EFNB3, ZIC1, KCNQ2, SEPTIN3, DPYSL5, RCOR2, VANGL2, SV2A, TMEM132C, AUTS2, KIF3C, SALL2, NYAP1, CLIP3, ARHGEF25, GRIK5, FEZ1, PAM,
TUBB2B, DAB2IP, SLAIN1, B4GALNT4, SBK1, LYPD1, B4GAT1, FAM171A1, IFT140, APBA2, ST8SIA2, NDRG4, APLP1, MAP6, JAM2, AGAP1, CACHD1, SOX2, RBFOX2, NSG2, ZNF853, CTNND2, IRX2, PRR36, NKAIN1,
MN1, ADGRB2, CLSTN1, ZNF423, SOBP, TFAP2B, NMNAT2, CORO2B, IRX1, JPH4, RGMB, DCLK2, ZIC4, DDAH1, TAGLN3, PTPRF, ZNF536, DLG5, RND2, CACNG4, DBN1, PAX3, L1CAM, KIF1A, ROBO1,
GNAO1, SGCB, POU3F2, MORN4, KIF5A, PGAP4, TCAF1, SEMA6A, LMTK3, ENO2, ZIC2, LRRC4B, WNT3, PCDHGB6, NCAN, LMX1B, PALM, SNAP91, CDH2, KIAA1549L, EN1, GOLGA2P7, LLGL1, SCHIP1, MAGED4B,
SDK1, GRIA1, DZIP1, NREP, CRB2, PDE9A, FIBIN, SYT13, PFN2, CASTOR3P, GOLGA2P10, FNBP1L, PDZD4, CALB2, MAGED4, PTPRD, IGDCC4, BNIP3, PIP4K2B, NOVA2, SOX9, PDZRN3, DPP10, RAB3A, ZNF521,
ELMOD1, MLLT11, SNCAIP, RFX4, NUDT11, PCDHB2, BRSK2, SIX2, MAPK10, DNER, MCF2L, UBE2QL1, MPP2, DPYSL3, SLC22A17, ABCA3, PLXNB3, MAGI1, APC2, MAP9, SLC35F1, EFNB2, PPFIA4, PPFIA2, FMN2,
NAP1L3, GPM6B, ADGRB3, SGCE, ABI2, PJA1, LRP4, SEMA5B, NLGN2, ATP1A3, BOC, NR2F2, DLG3, STMN3, KAZN, NOVA1, CACNG7, KLHDC8A, PODXL2, NEO1, CNN3, MAPT, STOX2, CCDC184, NLGN3,
ZNF532, CADM3, MSL1, ADGRL2, NCAM2, EBF2, ATCAY, BCL9, NPAS3, NFIX, CNTFR, ANK2, PNMA8A, SOX11, STMN4, MID1, KIF21A, PSD2, MEGF8, TRIM67, ZFYVE9, MYH10, CLSTN3, RGS8, DENND2B,
DISP3, POU3F4, WNT7A, ADCYAP1, RBFOX1, LDB2, BRSK1, TMEM35A, GPM6A, SOX1, KIAA0408, RUNX1T1, NRCAM, KIF26B, B3GAT1, CPE, HTATSF1, MTSS2, CBX1, ARHGAP35, SORBS1, PNMA2, TMEM108, ADGRL3, CADM4,
ARK2C, SERTAD4, USP22, CPLX2, CTXN1, ARHGAP21, NTM, STMN2, TUB, NCKAP1, PHF21B, ADGRG1, CASK, GRIA3, BSN, GPC2, PCDH10, ZIC3, DLG4, DACH1, SHC3, GOLM1, MAST1, TENM2, DCX,
NRXN2, GPRASP2, RCN2, CRISPLD1, GRIA4, TTC3, TRIM9, WNK2, SPTBN1, KIAA1549, CACNA1C, RP3-403A15.5, FAM168A, TMEM59L, ADCY1, OBSL1, PPP1R3C, SCN3B, RCN1, LRATD1, LRRN1, CD24, CDH13, PPP2R2B, FHOD3,
CSPG5, TMEM178A, ST8SIA1, SMARCA1, MEGF10, GDPD2, TTYH1, EPB41L4B, NOL4, TMEM178B, NFASC, GPR161, REEP1, IGFBP2, TUBB3, CACNA2D1, TRIM2, PCDHGB4, MAGEF1, PKIA, PLXNA2, WASF3, KIF3A, POU4F1, CAP2
